# NDUFA4P1

Organism: Homo sapiens
Source: miEAA, miRTarBase mature

microRNAs (47):
hsa-let-7a-5p, hsa-let-7b-5p, hsa-let-7c-5p, hsa-let-7d-5p, hsa-let-7e-5p, hsa-let-7f-5p, hsa-let-7g-5p, hsa-let-7i-5p, hsa-miR-1227-3p, hsa-miR-1273h-5p, hsa-miR-1298-5p, hsa-miR-1304-5p, hsa-miR-149-3p, hsa-miR-202-3p, hsa-miR-2113, hsa-miR-24-3p, hsa-miR-3065-3p, hsa-miR-30b-3p, hsa-miR-3192-5p, hsa-miR-3620-3p, hsa-miR-3689a-3p, hsa-miR-3689b-3p, hsa-miR-3689c, hsa-miR-4284, hsa-miR-4292,
hsa-miR-4422, hsa-miR-4458, hsa-miR-4500, hsa-miR-4509, hsa-miR-4728-5p, hsa-miR-4744, hsa-miR-4799-5p, hsa-miR-503-5p, hsa-miR-504-5p, hsa-miR-550b-2-5p, hsa-miR-665, hsa-miR-6779-5p, hsa-miR-6780a-5p, hsa-miR-6785-5p, hsa-miR-6791-5p, hsa-miR-6799-5p, hsa-miR-6835-3p, hsa-miR-6871-3p, hsa-miR-6883-5p, hsa-miR-7106-5p, hsa-miR-7977, hsa-miR-98-5p
